abnormal recycling endosome to Golgi transport
Schizosaccharomyces pombe, PomBase single-locus phenotype annotations

A cellular process phenotype observed in the vegetative growth phase of the life cycle in which the movement of substances via vesicles from recycling endosomes to the Golgi is abnormal.

Identifier: FYPO:0007057
Synonyms: abnormal recycling endosome to Golgi transport during vegetative growth
Parent terms: is a abnormal vesicle-mediated transport during vegetative growth

Genes whose perturbation gives this phenotype (1):
- klp3 (kinesin-like protein Klp3): klp3delta (deletion, microscopy) PMID:10641037
